# learning disability

Organism: Drosophila melanogaster
Source: Alliance of Genome Resources disease annotations
Evidence codes: IEA electronic annotation

A specific developmental disorder that involves difficulty in scholastic skills such as reading, writing, spelling, reasoning, recalling and/or organizing information resulting from the brain's inability to receive and process information.

Associated genes (3):
- fne (found in neurons): marker via orthology, IEA based on Elavl4 (Rno)
- hth (homothorax): implicated via orthology, IEA based on MEIS2 (Hsa)
- key (kenny): implicated via orthology, IEA based on IKBKG (Hsa)

Further genes annotated to more specific terms (7):
Nrx-IV, Orai, CG17528, FoxP, Stim, Dnaaf4, Syn

Identifier: DOID:8927
Synonyms: academic skill disorder; adult learning disorder; adult learning disorders; Developmental Academic Disorder; Developmental Academic Disorders; Developmental Disorders of Scholastic Skills
Parent terms: is a specific developmental disorder; is a communication disorder; is a Neurodevelopmental Disorders
Child terms with annotated genes: reading disorder (6); Epilepsy, X-linked, with or without impaired intellectual development and dysmorphic features (1)
